# Progressive supranuclear palsy

Organism: Homo sapiens
Source: Enrichr library Rare Diseases AutoRIF ARCHS4 Predictions
Set type: genes associated with a disease
Resource: https://amp.pharm.mssm.edu/geneshot/

Genes (200):
ABCA2, ABCD1, ABHD12, ABHD8, ABR, ACAP3, ACP2, ADAM11, ADGRB2, ADORA1, AGAP3, AGPAT3, AIFM3, ALDH4A1, ANAPC2, AP1B1, AP2M1, APH1A, APOC1, APOE, APP, ARF3, ARHGEF10L, ARHGEF11, ARHGEF2,
ARHGEF25, ARL8A, ASPNAT, ATN1, ATP1A3, ATP2B2, ATP6AP1, ATP6V0C, ATRN, ATXN7L3, BCL2L2, BRSK1, BSG, C1QC, CADM3, CALM3, CAMK2A, CAMKK2, CAMTA2, CAPNS1, CD68, CD81, CDC42BPB, CENPB, CERS2,
CHMP4B, CLCN7, CLIP2, CLPTM1, CLSTN3, CNTNAP1, CPLX1, CPLX2, CTIF, CTSB, CTSD, CTSZ, CYP27A1, DAGLA, DLG4, DNAJB2, DNAJC5, DNM1, EPB41L3, EPHX1, FAIM2, FAM168A, FAM168B, FAM20C, FBXL16,
FCGRT, GAA, GABBR1, GAS7, GDI1, GIT1, GLUD1, GNB1, GNB2, GNL1, GPRC5B, GRIN1, GRINA, GRN, HCN2, IGSF8, INF2, IQSEC2, ITPK1, KCNJ9, KIAA0930, KIF1A, KIF5A, KLC2, LAMP1,
LGI3, LMTK1, LMTK3, LYNX1, MAN2B1, MAP1A, MAP3K10, MAPK8IP1, MAPK8IP3, MAPRE3, MGAT1, MGAT4B, MINK1, MTSS2, MTURN, MYO9B, NACC2, NAGLU, NAPA, NCDN, NCS1, NDRG2, NEURL4, NFE2L1, NGEF,
NRXN2, NUCB1, OGFR, PACSIN1, PAQR6, PC, PDXK, PDZD4, PHYHIP, PI4KA, PIP5K1C, PLD3, PLEKHB1, PLEKHM2, PNMA8B, PNPLA6, POR, PPP1R9B, PPP3R1, PPP6R2, PRKAR1B, PSAP, PTPA, RAB35, RAB5C,
RALGDS, RAP1GAP, RP5-1187M17.10, RUSF1, SBF1, SCAF1, SDF4, SEPTIN4, SEPTIN5, SIRPA, SLC17A7, SLC25A18, SLC25A23, SLC27A4, SLC66A2, SLCO2B1, SMG5, SNAP25, SNCB, SNPH, SORT1, SPRYD3, SPTAN1, SPTBN4, STX1B,
SYN1, SYN2, TAOK2, TBC1D9B, TEF, TFE3, THRA, TMBIM1, TMEM127, TMEM63B, TOLLIP, TOM1, TOM1L2, TP53INP2, TPCN1, TPPP, TTYH3, TUBB4A, UPF1, USF2, WBP2, YWHAG, YWHAH, ZC3H7B, ZER1
